Set: P12-ICHIKAWA
Species: Homo sapiens
Database: Harmonizome dataset Sanger Dependency Map Cancer Cell Line Proteomics
Description: cell line derived from T-Lymphoblastic Leukemia Tumour (Cell Model Passports, SIDM00463)
Link: https://cellmodelpassports.sanger.ac.uk/passports/SIDM00463
Set type: cell line
Association: gene-cell line associations by differential expression of genes across cell lines
Measurement: protein expression by mass spectrometry

Higher abundance (100):
ABHD14A, ABRACL, ADA, ARHGEF1, ARID1A, ATXN10, BCL7A, BCL7B, C11orf16, CBFB, CD1B, CDK6, CGGBP1, CISD3, CORO1A, CTCF, DCK, DDB1, DGKA, DHPS, DNMT1, DPF2, DR1, DRAP1, ENOPH1,
ESD, F2, FAF1, FKBP5, GPR179, GRB7, HAT1, HCFC1, HDAC1, HMGN2, ITPR2, KCNH1, KIF2A, LAMA1, LCK, LIG1, LSM6, LZIC, MCM2, MCM3, MCM4, MCM5, MCM6, MCM7, MED12,
MRGBP, MSH2, MSH6, MTA2, NIBAN2, NOSIP, OXSR1, PCNA, PIH1D1, PIP5K1C, PLS3, PPIH, PPIL4, PRKD2, PRR3, PTMA, PTP4A1, PTP4A2, PTPRJ, RAP1GDS1, RB1, RBBP4, RCC2, RFC3, RNASEH2A,
RNASEH2B, RNASEH2C, RPA1, RRN3, RUNX1, SF3A2, SF3A3, SLBP, SMARCB1, SMC4, STK26, STMN1, STRN, SYNCRIP, TIPE3, TLE3, TMSB4X, TP53, TTK, TYMS, UBE2L6, UHRF1, USP11, USP7, ZC3HAV1L

Lower abundance (99):
AHSG, AK3, ALCAM, ANKLE1, ANXA2, APLP2, ASNS, ATG9A, BCL7C, BCS1L, COL6A3, CYB5R1, DCBLD1, DHRS4, DNAJC16, DNMBP, DRC11, EHBP1, ELOA, EVA1A, FAHD1, FHL1, GADD45GIP1, GHITM, GOLGA5,
GTF2H5, GYS1, HDHD3, HIP1, HSPA5, ISCA1, ITGAV, KIF3B, KSR1, LRPAP1, MAN1B1, MARCKS, MARK3, MINPP1, MNX1, MPP7, MRPL13, MRPL17, MRPL18, MRPL19, MRPL21, MRPL28, MRPL3, MRPL39, MRPL4,
MRPL43, MRPL44, MRPL49, MRPL50, MRPL55, MRPS18A, MRPS5, MTCH1, MTPAP, MYO1D, MYOZ2, NUCB1, OCRL, OR7E7P, PDHX, PDLIM1, PDSS2, PHB1, PHB2, PIGG, PLCB3, PPIB, PPL, PPP1R9B, PPP3R1,
PYCR1, RBMS2, RDX, RNPC3, SIPA1, SKI, SLC25A24, SLIT1, SMAD5, SORBS3, SPECC1L, SPTLC2, STIM2, STK3, SURF1, TAOK2, TGOLN2, TRIOBP, TUBB6, TXNDC5, VCL, VMA22, VRK2, YIPF6
